Organism: Homo sapiens
Source: ChEA3 tissue library, upper GI
Content: genes co-expressed with the factor in samples of this tissue

Co-expressed genes (300):
RP11-481E4.1 RPS23P9 MTND2P22 MTND2P18 HNRNPA1P67 LSM3P5 SIRT4 CTAGE15 FRG1CP TRIM45 RP11-350E12.5 KDM4D CSRNP2 DND1 PRPS1 AC083873.4 RNF39 ACY3 AC010287.1 GOLT1B VAV1 EXOC5 KCNG4 DPP4 AKAP17A
OXTR PNRC1 TMEM163 DNAL4 CTAGE4 GALNT4 PDIA4 ARHGAP18 OGA RBFOX1 EXOG MAPKAPK5 RPL17P22 UMPS KIAA1143 LRP11 SNX8 LSM1 RP3-520B18.1 RSBN1L PRR23C RPL36AP26 MYLK3 RP11-369G6.2 SSBP1
FAR2P3 RP5-827C21.1 PLAAT1 CGNL1 RP11-542C16.2 STRN3 NUP155 RP4-778K6.1 QTRT1 LETMD1 UPF3AP3 AC007906.1 SHISA5 PSMD12 GPR20 VAX1 RNF170 RP11-29O13.1 SERPING1 SRRT ORMDL3 CACNA1F RNF187 GABRA4 AC141586.5
CD3G ZFP42 NBN CD99 SNX10 CADM2 PCYT1B ADRA1A RP11-159H3.1 DACH1 PGBD2 APOBEC3C LGSN PCDHB12 GDAP1L1 CNR2 BPTF CYTH2 FYRD1 MOBP CYP21A1P GRK2 HSF2 SSX1 PTK7
SNX15 DDX39A MEX3A NACA2 ATXN1 TXNRD2 MRPL35 ENSA CLIC2 TMCO5B FBH1 PICK1 SS18 CRLF3 PLVAP AC002310.17 RPS21 ZNF101 KRIT1 RP11-12A20.6 HNRNPLL GALM VPS26A EIF5AL1 ZNF185
AC023491.2 LIN7B EEF1A1P9 AC091492.2 NDUFB4 TEFM CCDC77 GOLGA5 ANGPTL3 SEC24D ASB9 PAFAH1B3 RP11-50D9.1 PPP2R3A PDS5B GRM3 ATP5F1AP10 NBPF3 RPL31P61 RP11-467L13.5 MTND4LP5 ZNF548 RP11-167N24.3 RPL17P41 SNRPD2
MT-ND4L FAM133A RPL13P6 SCGB2B2 LURAP1L STRADA AL645728.1 ZNF781 ACTL6A ETF1P2 ZMYND19 RABL2B COX18 NIFK RP11-364B6.2 GTF2A2 RPL5P4 LGI1 RPLP0P2 OPCML NRDE2 HIVEP1 ATP5MG IFT25 RHOH
NACA4P GRAMD1A PDP2 SLC22A9 CCDC138 PCMTD2 RP11-353H3.1 PPP1R3B NDUFB9 ST6GALNAC3 TWSG1 PABPC3 TRIP6 TLE4 CYRIB PCDH17 SULF1 RBM20 RP4-706A16.3 HCK PNPLA4 UBE3B KCNE4 KIF5B DYNC2LI1
IMPACT EFNA5 GMCL1 LLPH RPL5P34 FAM90A2P CTD-2015H6.2 FAM180B PSMD5 RPUSD4 NAALADL2 UBA1 MYH10 GNAI2 DCAF4L1 RPL9P8 LYST TARM1 SPACA1 RP11-747I9.1 GAS1 KANK3 VCL RPL23AP85 BCAS3
BTF3P7 RSRP1 FAM209A PITPNM3 RWDD2A COPA MARVELD2 NCK2 PRR13 RP3-486I3.4 TPCN2 RPAIN YPEL5P2 UQCRHL NDST4 RP11-435I10.4 ZNF428 ISL2 RXYLT1 TGOLN2 UQCRH ADAM32 YAF2 PLP2 UPF3A
MGAT2 GRIN3B MED10 RP11-20O24.4 LDHB TM6SF1 RPL23AP59 RP11-438J1.1 DTX3L TEX10 CCDC180 ANKS1A BCL2L2 RNF146 TMEM126A TMED11P TPT1P5 KIR3DX1 TENM1 PDLIM7 RTL8C PCDH18 CAPN8 SBNO1 NSUN5P2
SRRD MTATP8P2 ZIK1 MRPL47 ZNF480 TESK2 SLC2A10 TATDN3 RP11-400K9.1 MARK4 PHB1P19 GNG2 IFT172 RP11-570G20.1 EME1 RP11-564A8.4 RP11-466H18.1 MYL10 MTCO1P15 GCAT RORC CENATAC C1GALT1 PPP2R2D RIPOR1

Transcription factor: ZSCAN2 (zinc finger and SCAN domain containing 2)
